11282888-SuppTable2
Homo sapiens, Harmonizome dataset GeneSigDB Published Gene Signatures

Study: PMID:11282888
Link: http://genesigdb.org/genesigdb/signaturedetail.jsp?signatureId=11282888-SuppTable2
Set type: PubMedID
Association: gene-PubMedID associations by PubMedID of publication reporting gene signature
Measurement: association by data aggregation

Genes (34):
- A2M (alpha-2-macroglobulin)
- ATXN2L (ataxin 2 like)
- RORA (RAR related orphan receptor A)
- VAV1 (vav guanine nucleotide exchange factor 1)
- RPL9 (ribosomal protein L9)
- RPL6 (ribosomal protein L6)
- IDS (iduronate 2-sulfatase)
- RGPD6 (RANBP2 like and GRIP domain containing 6)
- ENTPD1 (ectonucleoside triphosphate diphosphohydrolase 1)
- RPS18 (ribosomal protein S18)
- BPGM (bisphosphoglycerate mutase)
- INPP5J (inositol polyphosphate-5-phosphatase J)
- RPL21 (ribosomal protein L21)
- CSNK1G2 (casein kinase 1 gamma 2)
- RPS15A (ribosomal protein S15a)
- UBC (ubiquitin C)
- RPL18 (ribosomal protein L18)
- RPL11 (ribosomal protein L11)
- TFAP2C (transcription factor AP-2 gamma)
- GNAI1 (G protein subunit alpha i1)
- PITPNA (phosphatidylinositol transfer protein alpha)
- RPL12 (ribosomal protein L12)
- IFNGR2 (interferon gamma receptor 2)
- TPR (translocated promoter region, nuclear basket protein)
- H3-3B (H3.3 histone B)
- RPS3A (ribosomal protein S3A)
- RPS8 (ribosomal protein S8)
- RPL27 (ribosomal protein L27)
- NOVA1 (NOVA alternative splicing regulator 1)
- RPS27A (ribosomal protein S27a)
- ARHGEF16 (Rho guanine nucleotide exchange factor 16)
- RYK (receptor like tyrosine kinase)
- RACK1 (receptor for activated C kinase 1)
- RPL28 (ribosomal protein L28)
